low tension glaucoma
Mus musculus, Alliance of Genome Resources disease annotations

An open-angle glaucoma characterized by increased intrinsic resistance to aqueous outflow without known secondary causes, an anatomically narrow anterior chamber angle, or elevated intraocular pressure compared to the average population. Normal tension glaucoma has symptom progressive decreased vision and progressive loss of peripheral vision.

Identifier: DOID:13544
Synonyms: low tension glaucomas
Parent terms: is a open-angle glaucoma; is a optic nerve disease
Evidence codes: IEA electronic annotation; TAS traceable author statement

Associated genes (17):
- Adrb1 (adrenergic receptor, beta 1): implicated via orthology, IEA based on ADRB1 (Hsa)
- Apoe (apolipoprotein E): implicated via orthology, IEA based on APOE (Hsa)
- Bdnf (brain derived neurotrophic factor): marker via orthology, IEA based on BDNF (Hsa)
- Cav1 (caveolin 1, caveolae protein): implicated via orthology, IEA based on CAV1 (Hsa)
- Cav2 (caveolin 2): implicated via orthology, IEA based on CAV2 (Hsa)
- Crp (C-reactive protein, pentraxin-related): marker via orthology, IEA based on CRP (Hsa)
- Edn1 (endothelin 1): marker via orthology, IEA based on EDN1 (Hsa)
- Hspd1 (heat shock protein 1 (chaperonin)): implicated via orthology, IEA based on Hspd1 (Rno)
- Myoc (myocilin): implicated via orthology, IEA based on MYOC (Hsa)
- Optn (optineurin): implicated, TAS (Optn<em1Hyua>) PMID:35436991; TAS (Optn<em1Hyua>) PMID:33723228 | implicated via orthology, IEA based on OPTN (Hsa)
- Slc1a1 (solute carrier family 1 (neuronal/epithelial high affinity glutamate transporter, system Xag), member 1): implicated, TAS (Slc1a1<tm1Wst>) PMID:17607354
- Slc1a3 (solute carrier family 1 (glial high affinity glutamate transporter), member 3): implicated, TAS (Slc1a3<tm1Kta>) PMID:17607354
- Sod1 (superoxide dismutase 1, soluble): implicated, TAS (Sod1<tm1Leb>) PMID:21421868 | marker via orthology, IEA based on SOD1 (Hsa)
- Tbk1 (TANK-binding kinase 1): implicated via orthology, IEA based on TBK1 (Hsa)
- Tlr4 (toll-like receptor 4): implicated via orthology, IEA based on TLR4 (Hsa)
- Tnf (tumor necrosis factor): implicated via orthology, IEA based on TNF (Hsa)
- Trp53 (transformation related protein 53): implicated via orthology, IEA based on TP53 (Hsa)
